skeletal muscle necrosis
Mus musculus (genes given as human orthologs), Harmonizome dataset MGI Mouse Phenotype Associations 2023

morphological changes resulting from pathological death of skeletal muscle tissue; usually due to irreversible damage (Mammalian Phenotype Ontology, MP_0003852)

Set type: phenotype
Association: gene-phenotype associations from phenotyping studies of knockout mice
Measurement: association by various assays depending on phenotype

Genes (15):
CCL2, COL6A1, DMD, DYSF, EGLN2, FOXJ3, ITGA7, KY, PLAA, SCN8A, SGCD, SGCG, STIM1, SYNM, THUMPD3-AS1
